Organism: Canis lupus familiaris
Source: Gene Ontology annotations
Aspect: molecular function
Evidence codes: IEA electronic annotation

Genes annotated directly (2):
- PAH: enables, IEA
- PCBD1 (pterin-4 alpha-carbinolamine dehydratase 1): enables, IEA

GO term: phenylalanine 4-monooxygenase activity
Catalysis of the reaction: L-phenylalanine + tetrahydrobiopterin + O2 = L-tyrosine + 4-alpha-hydroxytetrahydrobiopterin.
Identifier: GO:0004505
Synonyms: phenylalanine hydroxylase activity
Parent terms: is a oxidoreductase activity, acting on paired donors, with incorporation or reduction of molecular oxygen, reduced pteridine as one donor, and incorporation of one atom of oxygen
